# spermathecal-uterine junction

Organism: Caenorhabditis elegans
Source: Alliance of Genome Resources curated wild-type expression

A valve tissue that connects the spermatheca and the uterus of a hermaphrodite gonad.

Genes expressed here (50):
- W01A11.1 (Epoxide hydrolase;Microsomal epoxide hydrolase): (Nematoda Life Stage, in situ reporter) PMID:15338614
- tbb-2 (Tubulin beta-2 chain): (Nematoda Life Stage, in situ reporter) PMID:15338614
- ZK632.12 (uncharacterized protein): (Nematoda Life Stage, in situ reporter) PMID:15338614
- nck-1 (NCK (Non-Catalytic region of tyrosine Kinase) adaptor protein family): (Nematoda Life Stage, in situ reporter) PMID:21443870
- rsef-1 (Ras and EF-hand domain-containing protein homolog): (Nematoda Life Stage, in situ reporter) PMID:11997343
- nex-1 (Annexin): (Nematoda Life Stage, in situ reporter) PMID:10341209; (Nematoda Life Stage, immunohistochemistry) PMID:10341209; 1 more
- dhhc-11 (Palmitoyltransferase): (Nematoda Life Stage, in situ reporter) PMID:17244357
- C09F5.1 (BRICHOS domain-containing protein;BRICHOS domain-containing protein C09F5.1): (Nematoda Life Stage, in situ reporter) PMID:29534049; (adult Ce, in situ reporter) PMID:29534049
- alg-1 (Protein argonaute-1): (Nematoda Life Stage, in situ reporter) PMID:15338614
- lin-3 (EGF-like domain-containing protein;Protein lin-3): (Nematoda Life Stage, in situ reporter) PMID:14660442
- dkf-2 (Serine/threonine-protein kinase dkf-2): (Nematoda Life Stage, in situ reporter) PMID:11997343
- hum-5 (Unconventional myosin-Id): (Nematoda Life Stage, in situ reporter) PMID:15338614
- cog-1 (Homeobox domain-containing protein): (adult Ce, in situ reporter) PMID:30745431; (L4 larva Ce, in situ reporter) PMID:30745431; 1 more
- srp-6 (Serpin domain-containing protein): (Nematoda Life Stage, in situ reporter) PMID:17889653
- ccm-3 (Programmed cell death protein 10 homolog): (Nematoda Life Stage, in situ reporter) PMID:15338614
- cpsf-3 (Cleavage and polyadenylation specificity factor subunit 3): (Nematoda Life Stage, in situ reporter) PMID:15338614
- tbc-11 (Rab GTPase-activating protein tbc-11): (Nematoda Life Stage, in situ reporter) PMID:15338614
- eif-6 (Eukaryotic translation initiation factor 6): (Nematoda Life Stage, in situ reporter) PMID:15338614
- jun-1 (BZIP domain-containing protein;Transcription factor jun-1): (Nematoda Life Stage, in situ reporter) PMID:24178943
- gem-4 (Nicotinic receptor-associated protein 1): (Nematoda Life Stage, in situ reporter) PMID:14573470
- xnp-1 (Transcriptional regulator ATRX homolog): (Nematoda Life Stage, in situ reporter) PMID:15328017
- nhx-3 (putative Na(+)/H(+) antiporter nhx-3): (Nematoda Life Stage, in situ reporter) PMID:12021279
- ampd-1 (AMP deaminase): (Nematoda Life Stage, in situ reporter) PMID:15338614
- atg-2 (Autophagy-related protein 2): (Nematoda Life Stage, in situ reporter) PMID:15338614
- unc-32 (V-type proton ATPase 116 kDa subunit a 1): (Nematoda Life Stage, in situ reporter) PMID:11441002
- ina-1 (Integrin alpha ina-1): (L4-adult lethargus Ce, in situ reporter) PMID:32550338; (L4.4 larva Ce, in situ reporter) PMID:32550338
- mnm-2 (Zinc finger protein mnm-2): (Nematoda Life Stage, in situ reporter) PMID:17916347
- inx-5 (Innexin-5): (Nematoda Life Stage, in situ reporter) PMID:19621339
- gly-2 (Alpha-1,6-mannosylglycoprotein 6-beta-N-acetylglucosaminyltransferase): (Nematoda Life Stage, in situ reporter) PMID:11937505
- dnj-12 (DNaJ domain (prokaryotic heat shock protein)): (Nematoda Life Stage, in situ reporter) PMID:15338614
- rig-4 (Protein sidekick homolog): (Nematoda Life Stage, in situ reporter) PMID:19341471
- ceh-48 (One cut domain family member): (Nematoda Life Stage, in situ reporter) PMID:17244357
- snx-1 (PX domain-containing protein): (Nematoda Life Stage, in situ reporter) PMID:15338614
- T26C12.1 (2-hydroxyacyl-CoA lyase 2): (Nematoda Life Stage, in situ reporter) PMID:15338614
- vps-32.1 (Charged multivesicular body protein 4b): (Nematoda Life Stage, in situ reporter) PMID:15338614
- lim-6 (LIM/homeobox protein lim-6): (Nematoda Life Stage, in situ reporter) PMID:10068647
- hsp-43 (SHSP domain-containing protein): (Nematoda Life Stage, immunohistochemistry) PMID:11001875
- let-502 (Rho-associated protein kinase let-502): (Nematoda Life Stage, in situ reporter) PMID:10208747
- nhr-112 (Nuclear receptor domain-containing protein): (Nematoda Life Stage, in situ reporter) PMID:15338614
- tep-1 (TEP1-F): (Nematoda Life Stage, in situ reporter) PMID:15338614
- inx-13 (Innexin): (Nematoda Life Stage, in situ reporter) PMID:19621339
- itr-1 (Inositol 1,4,5-trisphosphate receptor itr-1): (Nematoda Life Stage, in situ reporter) PMID:10499793; (Nematoda Life Stage, in situ reporter) PMID:11237590
- mdt-15 (Mediator of RNA polymerase II transcription subunit 15): (Nematoda Life Stage, in situ reporter) PMID:15338614
- srd-15 (G-protein coupled receptors family 1 profile domain-containing protein): (Nematoda Life Stage, in situ reporter) PMID:15338614
- rap-1 (Ras-related protein Rap-1): (Nematoda Life Stage, in situ reporter) PMID:15338614
- mbf-1 (HTH cro/C1-type domain-containing protein): (Nematoda Life Stage, in situ reporter) PMID:22901814
- aldo-1 (Fructose-bisphosphate aldolase 1): (Nematoda Life Stage, in situ reporter) PMID:15338614
- fath-1 (Fatty acid 2-hydroxylase): (Nematoda Life Stage, in situ reporter) PMID:15338614
- dog-1 (Helicase ATP-binding domain-containing protein): (Nematoda Life Stage, in situ reporter) PMID:15338614
- lis-1 (Lissencephaly-1 homolog): (Nematoda Life Stage, in situ reporter) PMID:11685578

Further genes annotated to more specific terms (12):
mir-53 mir-84 mir-786 tat-6 lin-4 mir-83 mir-243 mir-259 mir-240 mir-246 let-7 mir-71

Identifier: WBbt:0006756
Synonyms: spermatheca-uterus valve
Parent terms: is a Tissue; part of hermaphrodite gonad
Child terms with annotated genes: anterior spermathecal-uterine junction (13); posterior spermathecal-uterine junction (11)
